# cell differentiation in hindbrain

Organism: Gallus gallus
Source: Gene Ontology annotations
Aspect: biological process
Evidence codes: IEA electronic annotation

The process in which relatively unspecialized cells acquire specialized structural and/or functional features that characterize the mature cells of the hindbrain. Differentiation includes the processes involved in commitment of a cell to a specific fate.

Genes annotated directly (1):
- NOG (noggin): involved in, IEA

Further genes annotated to more specific terms (9):
PROX1 CEND1 AGTPBP1 CBLN1 LHX1 GRID2 FAIM2 FOXP2 OPHN1

Identifier: GO:0021533
Parent terms: is a cell differentiation; part of hindbrain development
Child terms with annotated genes: cerebellar Purkinje cell differentiation (5); cerebellar granule cell differentiation (4)
